# LINC00905

Organism: Homo sapiens
Source: Enrichr library lncHUB lncRNA Co-Expression
Set type: genes whose expression correlates most with the named gene across public RNA-seq samples
Resource: https://amp.pharm.mssm.edu/lnchub/

Genes (100):
PHF7 FAM24A USP17L21 ACSBG2 PRM3 USP17L22 OR14J1 CCDC70 USP17L13 USP17L23 H1-7 BPIFA3 CAPZA3 CIMAP1A USP17L11 CIMIP4 OOSP2 C16orf78 ANKRD7 TEX51 TPD52L3 USP17L24 PRM1 TKTL2 OR8B12
TNP2 USP17L30 CYLC2 TEX38 BOD1L2 C20orf173 USP17L18 SPEM1 ODF1 OR10C1 ZNRF4 ZPBP OR1S2 USP17L20 PGK2 USP17L25 FAM47B USP17L19 PRR30 P3R3URF IQCF2 C16orf82 PRKACG C10orf62 ACTL7A
SPPL2C ACTL7B CCDC42 OR6K6 LELP1 PAPOLB DNAJB8 OR5W2 ZCCHC13 IFNA4 PPP3R2 TEX44 USP17L28 GK2 SUN5 ADAM30 USP17L5 TMCO5A C10orf53 IQCF3 MRGPRG CETN1 SSMEM1 TSSK1B USP17L29
HMGB4 SPATA31F1 SPATA3 ACTL9 KIF2B IRGC PRM2 POM121L12 OR4X1 PDHA2 OR1S1 FSCB OR8U3 USP17L26 GARIN3 OR10AG1 SEPTIN12 CCT8L2 CMTM2 USP17L27 ACTRT2 UBQLN3 SCP2D1 SPEM2 OR13C8
